Therapeutic Target Database, successful target

Drugs by highest clinical status
Approved: Darunavir (modulator); Atazanavir (modulator); Amprenavir (inhibitor); Tipranavir (modulator); Fosamprenavir (inhibitor); Indinavir (inhibitor); Saquinavir (inhibitor); Ritonavir (inhibitor)
Phase 3: BI 201335 (inhibitor)
Phase 2: Vaniprevir (inhibitor); TMC-310911 (inhibitor); BMS 650032 (inhibitor); GS-9256 (inhibitor); ABT-450 (inhibitor); MK-5172 (inhibitor); ACH-1625 (inhibitor); Danoprevir (inhibitor); KNI-272 (modulator); DG-17 (inhibitor)
Phase 1: VX-500 (inhibitor); CTP-298 (inhibitor); PF-04776548 (modulator); PPL-100 (inhibitor); BIT225 (inhibitor)
Discontinued in Phase 2: Telinavir (inhibitor); R-87366 (inhibitor); BRECANAVIR (modulator); A-75925 (inhibitor); Mozenavir (inhibitor); MK-944a (inhibitor)
Discontinued in Phase 1/2: GS-9005 (inhibitor)
Discontinued in Phase 1: CGP-53437 (inhibitor); SPI-256 (inhibitor); U-103017 (inhibitor); DPC-684 (inhibitor); R-944 (inhibitor); U-96988 (inhibitor); DPC-681 (inhibitor); XM-323 (inhibitor); LASINAVIR (inhibitor); A-80987 (inhibitor); DMP-851 (inhibitor); KNI-764 (modulator)
Terminated: BMS-182193 (modulator); BMS-186318 (modulator); GE-20372A (inhibitor); KNI-102 (modulator); BAY-793 (modulator); CGP-70726 (modulator); AG-1350 (inhibitor); U-75875 (modulator); AG-1284 (modulator); PD-153103 (modulator); SB-206343 (modulator); GS-2992 (modulator); Palinavir (modulator); Droxinavir hydrochloride (modulator)
Investigative: KH-164 (modulator); JG-365 (modulator)

Function: Gag-Pol polyprotein: Mediates, with Gag polyprotein, the essential events in virion assembly, including binding the plasma membrane, making the protein-protein interactions necessary to create spherical particles, recruiting the viral Env proteins, and packaging the genomic RNA via direct interactions with the RNA packaging sequence (Psi). Gag-Pol polyprotein may regulate its own translation, by the binding genomic RNA in the 5'-UTR. At low concentration, the polyprotein would promote translation, whereas at high concentration, the polyprotein would encapsidate genomic RNA and then shut off translation.
EC number: EC 3.4.23.16
Class: Peptidase
Synonyms: HIV Retropepsin; HIV PR
Gene: HIV PR
Target: Human immunodeficiency virus Protease (HIV PR)
